GO term: riboflavin biosynthetic process
Species: Xenopus tropicalis
Database: Gene Ontology annotations
Description: The chemical reactions and pathways resulting in the formation of riboflavin (vitamin B2), the precursor for the coenzymes flavin mononucleotide (FMN) and flavin adenine dinucleotide (FAD).
Identifier: GO:0009231
Synonyms: riboflavin anabolism; riboflavin biosynthesis; riboflavin formation; riboflavin synthesis; vitamin B2 biosynthesis; vitamin B2 biosynthetic process
Parent terms: is a riboflavin metabolic process; is a water-soluble vitamin biosynthetic process; is a flavin-containing compound biosynthetic process
Aspect: biological process
Evidence codes: IEA electronic annotation

Genes annotated directly (1):
- rfk (riboflavin kinase): acts upstream of or within, IEA
